developmental and epileptic encephalopathy 61
Rattus norvegicus, Alliance of Genome Resources disease annotations

A developmental and epileptic encephalopathy that has material basis in homozygous or compound heterozygous mutation in the ADAM22 gene on chromosome 7q21.

Identifier: DOID:0080434
Synonyms: ADAM22-RELATED CONDITION; DEE61; early infantile epileptic encephalopathy 61; EIEE61
Parent terms: is a early infantile epileptic encephalopathy; is a autosomal recessive disease; is a developmental and epileptic encephalopathy
Evidence codes: IEA electronic annotation

Associated genes (1):
- Adam22 (ADAM metallopeptidase domain 22): implicated via orthology, IEA based on ADAM22 (Hsa)
